Organism: Homo sapiens
Source: ChEA3 tissue library, cervix
Content: genes co-expressed with the factor in samples of this tissue

Co-expressed genes (300):
MARCHF8, USP30, PTPN21, ZNF275, PTPN9, CDK2AP1, MIPEP, ZSCAN32, TTLL1, ZNF436, ZFTA, ZSCAN21, HOXA11, UNC119B, CFAP20, HOXA10, PLPP1, NARS2, DEXI, TULP3, ZNF607, VEPH1, RAB11FIP2, FBH1, GCOM1,
RP11-566K19.5, KCTD2, C17orf58, MLEC, SMO, TBC1D2B, ZNF420, CYP2U1, ZNF184, RMDN2, DDX19B, AC240274.1, ZNF322, TRO, PTPRD, ANKRD18EP, THAP3, TMEM200C, SAP30L, SHC3, OS9, JAZF1, LCNL1, RBM38, ZNF627,
ST13, HMGN4, API5, ARHGAP42, UBE2Q2, ZNF32, LRRC37A16P, RCN1, DYRK3, DHX57, BRMS1L, ZDHHC7, PEG3, CDR2, GOLM2, FADD, IL6ST, RPL23AP7, ADGRL3, DCHS1, AC010091.1, CTD-2331H12.5, PPFIA2, HOXA9, HNRNPA1L2,
NR2F2, DCP1B, ZNF57, STAM, CARHSP1, STIMATE, STON1-GTF2A1L, C1QTNF7, RP11-632K20.2, TK2, EFL1, CCDC80, KCNMA1, TMEM26, CACNA1C, YPEL3, BDKRB2, ORMDL3, ANKRD35, POFUT1, TRHDE, ARHGEF25, ABCA10, TTC4, STX18,
ZNF710, FXYD1, AMMECR1L, TSPAN11, ST6GALNAC6, MRGPRF, TP53I3, TBC1D14, RIC1, SALL2, INPP5A, RCN1P2, ERICH2, NPR2, PIP4K2B, MMP16, HSD17B6, PTPRA, RP11-815J4.6, PGM5, SCN2A, RARB, POLDIP2, TUBA1A, GALNT11,
ZNF853, RAB6A, FBXO31, SYT9, CH17-5A7.1, GABPA, TTC23, NPIPA5, RASGRF2, WWOX, SGCD, KLF3, RASL12, FBXW11, CALHM2, HDAC3, STN1, ZMYM4, CCDC85A, JCAD, CYS1, MYLK, OAZ2, TEF, MAP6,
ZMYND11, ZRANB1, ZNF23, MRPS6, FTCD, BMS1, FGF10, ADO, KLF17P2, AGAP2, LRRC32, ZCCHC24, C6orf47, MARK1, TSPAN9, SEMA5A, ZNF112, MINPP1, KAT6B, LRIG3, LAMA2, HOXA7, ATXN7L3, MOCS1, NXF4,
DPT, PABPC5, CBR3, ACVR1B, ATXN7L3B, DPY19L2, SPDYE12, RUNX1T1, KIAA1191, SLC5A9, TTC3P1, ARL2BP, CCDC102A, ZSWIM9, ZNF593, TMEM260, ZNF211, RANBP10, KCNJ8, PI15, EHBP1, MFAP3L, TUBA8, RAB3IL1, MYL6B,
ZNF135, OSR2, SFRP4, RNF185, DIP2C, TECTA, RPL13AP25, KRT8P33, KDR, RAB28, REXO2, ARNT2, CDC14B, CACNA1H, YAP1, AC027612.6, RRN3, SETMAR, AVEN, KCNE2, STARD13, SORBS3, ZBTB14, MAPK10, WWTR1,
TMEM98, IRAG1, SALL1, RXYLT1, SEPTIN2, AC011043.1, PAX9, ELFN1, SLC25A1P5, MYCL, IFT70A, LRFN5, NEO1, LARP6, PDZRN3, CLEC3B, NCK2, PARG, PARP4, HLA-H, LDB2, SPECC1L, GOLGA8VP, SLC1A7, SCN8A,
PODN, SORD, MRPS9, TMEM62, KIFAP3, ZNF608, DCTD, CYTH3, SELENON, SMARCE1, SERTM2, TEAD2, FZD7, BACE1, PPP1R9B, ADCY4, SNCAIP, PCGF3, C16orf46, RP11-611L7.2, SULT1A2, ZNF845, RAD17, SNRK, MTA3,
KALRN, DUXAP8, CNTN4, RDH14, ISCU, TBCE, ERMAP, SCN3A, ORAI3, SPATA7, PCBP4, LDB1, GRIA3, AGGF1, FKBP4, AF001550.9, PHF2, HSPA12A, SMAD1, TEX261, FAM86B2, GLUD1, MAX, DNAL4, VCF1

Transcription factor: PRDM4 (PR/SET domain 4)
